# lung saccule development

Organism: Canis lupus familiaris
Source: Gene Ontology annotations
Aspect: biological process
Evidence codes: IEA electronic annotation

The biological process whose specific outcome is the progression of a lung saccule from an initial condition to its mature state. The lung saccule is the primitive gas exchange portion of the lung composed of type I and type II cells.

Genes annotated directly (1):
- FGF10 (fibroblast growth factor 10): involved in, IEA

Further genes annotated to more specific terms (1):
- STRA6 (signaling receptor and transporter of retinol STRA6)

Identifier: GO:0060430
Parent terms: is a animal gross anatomical part developmental process; part of lung alveolus development
Child terms with annotated genes: alveolar primary septum development (1)
